Organism: Homo sapiens
Source: Probes & Drugs

Targets (4):
- MAPT (microtubule associated protein tau): biochemical pActivity 4.75
- ALDH1A1 (aldehyde dehydrogenase 1 family member A1): biochemical pActivity 4.45
- AMPC: biochemical pActivity 4.65
- RORC (RAR related orphan receptor C): biochemical pActivity 5.05

Compound: WAY-625681
